hsa-miR-548b-5p
Homo sapiens, Harmonizome dataset TargetScan Predicted Conserved microRNA Targets

Link: http://www.targetscan.org/cgi-bin/targetscan/vert_70/targetscan.cgi?mirg=hsa-miR-548b-5p
Set type: microRNA
Association: target gene-microRNA associations predicted using conserved miRNA seed sequences
Measurement: association by computational motif search

Genes (663):
BEND7, MAB21L2, ANKH, NR3C2, NOTUM, SDF4, HECA, DBI, LACTB2, WDR47, U2AF2, ME1, ARHGAP42, UQCRB, SETD2, NFAT5, NTF3, BTG2, SRI, CECR2, ZDHHC20, MOSPD1, CCDC117, LEF1, NCOA5,
OAZ1, SON, CLIP4, PPARG, UBE2A, RALA, ADGRB3, TOLLIP, GPR155, LRRC4B, PRRC1, ACSL6, LRRTM3, MAPK6, EPHA3, ATXN2, TMEM135, TOR1AIP1, ARID2, ACTN4, MAST3, HMGN2, RETREG1, NFKB1, BTC,
POPDC1, IGSF11, STYX, ANKRD10, CSNK1E, RALGPS1, MIER1, METAP1, DDIT4, CCNB1, ANAPC1, TLK2, MIDEAS, CCNT2, FOXA1, RPS6KA6, RHOT1, BCL2L2, CELF1, BTG3, UBE4A, TCEAL8, SH3BGRL, TAF4, TCF12,
GCC2, PIGX, NRXN1, RAB1A, CHD9, PREX1, TUT7, SPTBN1, LARP4, NIPA2, KLF15, C6orf89, ACAP2, C8orf34, RHOBTB1, MAML1, FCGR2B, LRP1B, MECP2, TCAF1, NAA15, FAM114A1, ATXN2L, CBX3, ZNF654,
HTR4, SLC6A14, DLGAP2, RESF1, MKRN2, MMUT, RGPD4, CEP120, GRB10, SPOCK3, TMF1, MRPS23, SMCHD1, KLHL36, CNIH1, FZD7, PIAS3, MYCN, POLR2H, LHX2, MKLN1, RGPD8, GNPTAB, RRAGD, PARP8,
ARMCX3, IRS1, PPP1R2, PRKCI, PIAS1, LMX1A, ILF3, FAM135A, CCNA2, MBNL2, GNA13, ZNF608, PAIP2B, FAM193B, SOX18, SOX5, ZBTB11, LRIG1, FLRT3, PITX2, TXLNG, SPAG9, AHSA2P, ANP32B, PPP1R27,
TOMM20, PTPRG, SEMA3C, ASCL1, FLT1, SRSF3, XPNPEP3, KLF9, SEC61A2, THSD7A, TTC13, BAZ2B, PXDN, UGDH, ADARB1, ABHD2, PRPF40A, ADK, MEIS2, CNR1, NAV3, SLC24A3, EP300, S1PR1, ZDHHC21,
LYSMD4, CYP3A4, NEGR1, CAMSAP2, RIMS1, OSBPL2, HMBOX1, HIVEP2, ASXL2, CDH17, ELL2, RGS7BP, ZNF395, ETF1, ATXN7, CDC42BPB, PIGW, ZCCHC10, DMC1, MAGT1, SREK1, DSTN, FLYWCH2, SAMTOR, TCF24,
IVNS1ABP, NEDD4L, ADAMTS17, TXNDC15, KHSRP, GPD2, DIS3, CAV1, TRPC1, U2SURP, SESTD1, CHTOP, CCP110, ZCCHC8, SLC30A5, SECISBP2L, TRA2B, JAZF1, BOD1L1, TOP2A, FAM133A, BMI1, MTF1, DLG5, ELOA,
HOXB8, YME1L1, IGSF3, JARID2, COMMD3-BMI1, RMND5A, ARL6IP6, TNKS2, KRIT1, WASF2, PRKAA1, TMED7, PROM1, PPP5C, REV3L, CRACD, MAFB, GABPA, PRDM1, PAPOLG, GTF2E2, SH2D1A, ZNF503, BRD1, CEP350,
SFMBT2, MATR3, OSR1, PLEKHA8, NUDT21, KITLG, MCC, PROSER1, VPS26A, ZCCHC14, EGR1, TIFAB, DOCK2, CEP19, RYR3, BRWD1, ZFTA, NLK, ADAMTS9, SERINC5, DIP2B, ZFYVE26, BRD3, RASSF8, TTC39C,
SLC1A3, LRP2, DUSP7, PPP3R1, UBQLN2, PRNP, FMNL2, HOXB3, CHD5, INTS6, RAB2A, GRIP1, IL7, MBNL1, TM9SF3, INSM1, CISD2, TIMM17A, CD81, FGF5, SUPT7L, EEA1, LY75, ACSL3, SMOC2,
SOX14, PRKAG2, NOL4, PGCKA1, TFAP2A, NEFM, LSAMP, HLTF, RGMB, RAB6B, DVL3, KCMF1, PDCD6, MAPRE1, UBE2K, FAXC, CACNA2D3, CPSF6, CLEC4D, TADA1, PLPP5, HYCC1, ADAMTS1, MEX3D, ZIC1,
PPP4R4, VDR, CDS1, SERBP1, FLVCR2, UBE2D2, SIX4, SMAD1, CLCA2, TMEM255A, IPMK, CCNG2, IL11, PTGFRN, CDIN1, SEL1L3, RHOBTB3, RFC5, RIC1, NOVA1, CELF5, GK, DDX5, N4BP2, HNRNPDL,
STAT3, CHURC1, C6orf120, METTL8, CSNK1D, PEX11B, IPO11, TMX3, FZD3, PPM1L, LRRC56, AUTS2, RAB11A, SP3, TNS1, PSMG1, ZC3H6, CNTLN, KCNJ3, EPDR1, SLC7A8, FAM13B, MPRIP, FAT4, GLYATL3,
NFYB, PPHLN1, ZSWIM6, CTDSPL2, ANGEL2, PEX3, PRELID3B, TNFRSF19, RAI14, OTUD6B, BCL2L13, RHOQ, GATAD1, USP25, ARHGEF3, REEP5, FOXG1, MATN1, HDAC4, LRRC8D, ZFPM2, TNRC6C, CAB39, ATG13, NDC1,
CDK6, FAM76B, KLHDC10, MGAT4B, ARCN1, SERTAD4, NAP1L1, RPGRIP1L, CCDC89, BTF3L4, OSBPL11, MKX, ATAD2, KAT6A, MAML3, GAS7, NOTCH2, BAX, MBD2, PLCXD3, ZNF200, XIAP, CADM1, CLCN5, NACC2,
RAB7A, IGF2BP3, ZBTB44, ZEB2, MBLAC2, MAP2K4, HEATR1, LCP1, PHTF2, CCNY, SPCS2, NUP50, ZMIZ1, TAOK3, CTCFL, KCNG3, STT3A, DIAPH2, EIF4H, TMCC3, SIK1, BICRAL, DCUN1D3, SIPA1L2, PAXBP1,
PCLO, PKD2, CELF3, ANAPC16, GSE1, ALS2, GJC1, ETV1, MTPN, PLAT, ZNF148, GULP1, FLRT2, TFDP2, PPP2R5E, ZFR, DLG3, TBC1D12, OTX2, MTMR6, FIGN, MIMS1, PPARGC1B, ZNF322, SELENOT,
C9orf40, ENPEP, RFXAP, ACVR2A, HNRNPA2B1, GOLGA3, IRF1, PPP2CA, MTDH, KDM5A, STX7, KMT2C, EIF2S2, PDE4D, CRPPA, ANKIB1, BLOC1S2, SOX11, RIC8B, WIPF1, SCN1A, YIPF5, CAPN7, ANKRD17, HNRNPA3,
NHLH2, PTP4A1, KLF3, KCNQ5, MYO10, LIMS1, PHF21A, THRAP3, DPH6, CD274, TGFB2, DOT1L, SCD5, ZFHX3, SLC31A1, CREBZF, HOMER1, CUX1, PRDM10, IKZF1, DUSP9, CLCN4, KPNA4, EXOC5, C4orf46,
L3MBTL4, BCLAF3, ZFAND5, ZNF518B, TMTC1, C2CD2, TRAK2, CD44, FRS2, IPO5, TRAM2, STAG2, PTCD3, SYNCRIP, TENM1, PTCH1, MAST4, BCL9, ARHGAP26, ANKRD22, G6PC1, SLC7A11, MTCL2, ALG9, MIER3,
SCN3A, TNKS, INTS2, SHISA2, TSHZ2, GNAI3, ONECUT2, PHLDA1, KCNN3, DSC3, FRMPD4, CHD7, ELAVL1, USP46, BRWD3, ATP6V0A2, DCTN5, PHIP, PTPRJ, FBXO32, LPIN1, MAP4K4, GOPC, RAB8B, SETD1B,
SRCIN1, ZMYND11, RSBN1, SLC25A30, LPP, TNRC6B, ARHGEF6, MYT1L, DYNC1LI2, CSNK1G1, FAM53B, PBX2, MTPAP, ZBTB39, IKZF2, TOR1AIP2, ZBTB34, UBASH3B, PARM1, SLC5A3, SLC23A2, SYT4, CACUL1, PCGF3, ATXN7L1,
ZBTB21, MTMR3, FAM168B, GPCPD1, TNPO1, ULK2, NCOA1, MAFG, GATAD2B, DCUN1D5, MCTP2, ITIH5, MYO5A, RUNX1T1, HBEGF, QKI, GDNF, ABCA5, E2F3, MAF, FNDC3B, ING5, MGAT4A, DENND1B, IL6ST,
LIFR, VAPA, BCL11B, AP1S3, CPLX2, ACVR2B, C11orf87, THRB, TCF4, CAPRIN1, DOCK3, KPNA1, SREK1IP1, ZNF831, DCP1A, RORA, IGF1, CCDC71L, TEAD1, NUS1, CCDC50, DNAJC3, PRTG, SMAD4, GLIPR1,
PURB, ARK2N, PCNX1, KLHL3, DDHD1, HS2ST1, LCOR, STRN, USP37, PDE5A, SHANK2, C1orf21, MED1
